GO term: retrograde transport, plasma membrane to Golgi
Species: Bos taurus
Database: Gene Ontology annotations
Description: The directed movement of substances from the plasma membrane back to the trans-Golgi network, mediated by vesicles.
Identifier: GO:0035526
Parent terms: is a vesicle-mediated transport
Aspect: biological process
Evidence codes: IEA electronic annotation

Genes annotated directly (1):
- USP6NL (USP6 N-terminal like): involved in, IEA
